Set: naringenin BOSS
Species: Homo sapiens
Database: Enrichr library DSigDB
Set type: genes related to a drug: targets, kinase assay hits, perturbation signatures and literature links
Resource: http://tanlab.ucdenver.edu/DSigDB/DSigDBv1.0/

Genes (36):
- CYP2C19 (cytochrome P450 family 2 subfamily C member 19)
- CYP2C8 (cytochrome P450 family 2 subfamily C member 8)
- TP53 (tumor protein p53)
- RNASEH2A (ribonuclease H2 subunit A)
- GFER (growth factor, augmenter of liver regeneration)
- TAOK1 (TAO kinase 1)
- PCNA (proliferating cell nuclear antigen)
- DECR1 (2,4-dienoyl-CoA reductase 1)
- CDT1 (chromatin licensing and DNA replication factor 1)
- GPX1 (glutathione peroxidase 1)
- SLC7A1 (solute carrier family 7 member 1)
- ISYNA1 (inositol-3-phosphate synthase 1)
- CASP3 (caspase 3)
- CBL (Cbl proto-oncogene)
- MMP9 (matrix metallopeptidase 9)
- ACKR5 (atypical chemokine receptor 5)
- ROS1 (ROS proto-oncogene 1, receptor tyrosine kinase)
- TYRP1 (tyrosinase related protein 1)
- HMOX1 (heme oxygenase 1)
- IL6 (interleukin 6)
- EPHB2 (EPH receptor B2)
- CYP3A4 (cytochrome P450 family 3 subfamily A member 4)
- XDH (xanthine dehydrogenase)
- INS (insulin)
- CYP2B6 (cytochrome P450 family 2 subfamily B member 6)
- TNF (tumor necrosis factor)
- MTOR (mechanistic target of rapamycin kinase)
- CYGB (cytoglobin)
- SOD1 (superoxide dismutase 1)
- PPARG (peroxisome proliferator activated receptor gamma)
- CYP1A2 (cytochrome P450 family 1 subfamily A member 2)
- LDHA (lactate dehydrogenase A)
- ESR1 (estrogen receptor 1)
- BBS9 (Bardet-Biedl syndrome 9)
- BCL2 (BCL2 apoptosis regulator)
- TYR (tyrosinase)
